YH13
Homo sapiens, Harmonizome dataset CCLE Cell Line Gene Expression Profiles

Set type: cell line
Association: gene-cell line associations by differential expression of gene across cell lines
Measurement: gene expression by microarray

High expression (180):
ELN, GDF5, MEGF6, SYNJ2, TMEM119, GLIS1, PCDHGC3, RXFP2, PCOLCE, APPL2, REC114, TRPV3, SNED1, BNC2, F2RL2, CMKLR1, PLXDC1, PDE1C, CCN4, CXXC5, PTN, COPRS, LOXL1, C11orf68, LINC02877,
DPT, MN1, ZMYND12, MAMLD1, EMILIN1, CDH11, CAPZB, FKBP7, MFAP4, ARHGAP35, CH25H, KRTAP4-8, SPATA22, COL6A1, COLEC12, P2RX6, TBX20, SEPTIN7, MGC45800, AHRR, TWIST2, BMERB1, MIOS, IP6K2, IGFBP4,
ADAMTS15, PCGEM1, SEMA5A, PLA2G4C, RHOA, KRTAP1-1, TMEM130, SH3BP4, SERTAD4-AS1, TRAM2, LINC00619, TH, AP2M1, CXCL12, PKNOX2, TMEM237, SHISA2, HTR2A, ZNF229, PRICKLE1, SHROOM2, SLC35B3, MEGF8, H2AC15, STOML1,
LMOD2, CRH, BEND6, RABAC1, ITGA11, ADAMTS5, COL5A1, HYCC1, ARHGEF40, BGN, ADAM33, OMD, HYAL6P, SCG5, BCL3, LINC01551, SAMTOR, VASN, GFPT2, SOCS1, CLEC1A, EN1, DST, NAB2, ANPEP,
LOC730101, SIRT2, NDP, RBFOX2, VEGFC, DKK2, GLIPR1, UBE2H, SSH1, IGIP, ERCC1, MEOX1, GREM2, PLPP7, ZIC1, CPA4, NR1H2, MAP3K7CL, GAS1, AFF3, FOXG1, IL12B, SYNC, SSC5D, PSD3,
GABRB1, ANKS1B, SNORD114-3, GOPC, PCDHB15, VCAM1, CNPY4, CASTOR1, DNM3, FOXC2, WNT5A, SEC13, PDLIM7, HHIP, EXOC4, KRTAP2-2, DRC9, CACNA2D3, ZNF132, RGS3, FIS1, ANAPC13, HSPB7, EFEMP2, CLDN11,
ROS1, CLMP, CNOT4, CACNA1A, BDNF-AS, RRAS, COL7A1, SLC22A4, CDK5RAP2, CUL4B, C1orf198, LOC100286925, SNX19, DCLK1, TSHZ3, KLHDC1, CHPF2, ZKSCAN7, UBE3C, GEM, ATP5MF, SIPA1L2, ITGA10, KDELR2, NUB1,
KLHL3, PLCD4, CCL2, GRIN2A, CORO2B

Low expression (494):
SACK1D, AHSG, FAM99B, MYRF-AS1, GPIHBP1, ITPK1, C10orf67, GOLT1A, PRB1, SNX22, TUBA8, PPY2P, CCL23, PRM2, HPYR1, PMFBP1, DRD5, SLC19A1, NECAB3, MYL1, CHRND, TMIE, MADCAM1, SMCR8, TMEM40,
KRT6B, CLDN6, UPP2, RCVRN, SMIM8, DIP2A, EPCIP, KIF25, SENP3, HAP1, RHPN1, DMTN, PGLYRP4, TSPEAR-AS2, SUPV3L1, MASTL, LINC00307, LINC02878, ANGPTL8, CBY2, LOC100130502, PARG, GRIN3A, PSG3, TNFRSF18,
SGSM1, LMNTD2, LGALS12, PGM2, NDUFAF7, MDS2, HAAO, CDC42BPG, PTPDC1, SFTA3, GPR75, ZNF195, RAPSN, RAI1, MS4A12, SNHG29, DCK, SLC28A1, PLA2G4F, HCK, TMPRSS13, IGHV4-31, PIANP, PCDH12, TNK1,
SLC1A7, C12orf56, ACTL7B, SMYD1, PLA2G2A, CTC1, SRCIN1, LRFN1, GLP1R, KRT74, H4C1, CACFD1, PRKCB, TTLL9, BCL2L14, CD8B, SPRR1B, LOC100130357, APOA4, C16orf78, CPLX3, FCGBP, PDZD7, TMEM41B, TRHR,
ADCY4, LOC100131496, FMO9P, RHOV, FZD9, PRMT2IP, CNNM3, LAMC3, SLC5A11, LOC100128374, RPH3A, ABCC11, DNMT3L, CABP5, PTH1R, GRIK4, PROX1-AS1, LOC283731, FGF11, RAX2, TBC1D29P, USP9Y, BMP7, EDN2, CD160,
SSTR3, APOH, SPNS2, TGM4, HCCAT5, DMP1, THEM6, GHITM, HAR1A, FBXO39, C2CD4C, KCP, CBLN1, SIGIRR, CYP3A4, PARVG, CWF19L1, CCL17, CALHM1, OR8G1, GPR35, LINGO3, SCN3B, CCDC57, CD5L,
ZDHHC13, SEBOX, CIROZ, MYH1, PCDHA3, LAMA3, RAMP2, C21orf58, NCR2, POU3F3, KCNH6, IL25, COX15, TAF3, ANP32CP, KCNJ1, MLXIP, DPH3P1, TAGAP, NGB, IGSF11-AS1, LOC389332, LECT2, NEURL4, AKNA,
ZSWIM5, PLEKHG6, RAX, SERPINA7, EBF4, NHLRC4, SLC67A2, PRAP1, FER1L5, PIPOX, GARNL3, IL19, COL11A2, ICOS, DPYSL5, SIX3, KCNQ3, FAM187B, PRDM12, PRKY, FCGR2B, MCMBP, YJEFN3, ANKRD19P, GJB4,
MS4A4A, SLCO2B1, ABCA12, HMHB1, AQP6, LOC100505727, ZDHHC19, NECTIN1, SPATA31H1, SLC6A17, RSPH14, GAL3ST2, LIAS, FAM53B, SLC22A7, PNMT, BIN2, MIS12, RHD, C7orf33, LY9, PDCD1, CDHR1, RDH13, PI3,
DYNLRB2, APC2, LOC100422737, CALR3, SHBG, MRPS16, CHUK, SAMD10, RSAD2, EXTL1, AKAP6, BARX2, HRH2, FNDC7, SIRT3, LOC100506929, DCAF16, CD209, AFF2, FGFR3, COX10, BNIPL, IGHV3-7, TULP1, CNNM2,
SHH, CD53, LOC151484, GFAP, TSPAN14, ADORA3, TMC4, YTHDC1, PDK3, RILP, CXCL17, ZNF296, PPP1R27, ADAMTS9, HKDC1, TSGA10IP, BAALC-AS2, PRELID3B, DIPK2A, GALNT9, RNLS, GAD2, GIPC3, TCAP, ATAD1,
SPAG6, TMED8, FN3K, LINC02873, CNTFR, POLR2B, HABP2, DHX33, E2F1, CD38, C22orf42, RBM38, SDHAF3, SVOP, PRDX3, MICU1, KPNA2, IL9, LOC148709, CYP2A6, GATD1, NBEAL2, PLIN4, SFTPC, RETNLB,
RRN3P3, HSPA9, DPEP3, LOC100506679, NTN1, NDOR1, SUSD2, A4GNT, ABCG8, ADIRF, KCNE2, SCN2B, CSN1S2AP, RHPN1-AS1, TSPO2, SPP2, IPMK, GDPD2, INHA, LINC02210, GTSF1L, C1orf210, DNAJC5G, CRISP1, TEC,
LDHC, CPLX2, SLFNL1, CNTN4, CLUH, LOC100506371, GDA, CPB2, ADAM23, LINC00208, KDM6B, CNTN2, NELFA, OPTC, DDX21, ADAM22, CHD5, GRPR, LOC400548, ENTPD2, F2, HCN3, RRH, TBXT, COL9A1,
EXOC6, MTSS1, KCNJ14, LMTK1, SIGLECL1, DERL3, ADIG, CASKIN1, PCNT, E2F8, HS3ST4, NTAQ1, BCAR4, FMO4, PIDD1, VIT, SERPINB13, FAM3B, DENND10P1, SNHG5, LOC145837, PODXL, HES6, LOC100505664, LPAR2,
PDE6B, ZPBP2, DTNB, SPATA32, FNDC11, CD247, CEND1, FCER2, TBC1D26, C8orf74, TTC19, NHLH1, MESP2, GPR15, KRTAP4-2, TMPRSS11D, NPAP1, RPL32P3, GNRH2, PPA1, SYT9, FGD2, CCDC42, SRC, C1QBP,
CFAP210, GAK, SPATA16, SLC25A35, CCL21, TRAV8-6, HOXB8, LCOR, ALDH1L1, MTPAP, STOX1, CSMD3, SLC5A7, CMYA5, RAD21-AS1, ADGRF2P, MARVELD3, ACP4, CYP4F22, BHMT, SMNDC1, BRME1, SLAMF6, DPM1, HECW1,
KCNJ11, F7, TYSND1, LRRC10B, INSL3, ARHGAP27, TCL1A, FAM110A, RPH3AL, GSC, H1-1, VIP, VIPR2, VWA3B, POM121L2, SYT8, SPN, LRRC4, PHYHIP, GRID1, FAM9C, PARD6B, HBE1, DCANP1, CACUL1,
GPRIN2, CCNP, CISH, AKAP3, GTPBP4, EPHX3, DCLRE1A, SOX3, SERPINF2, PGAP2, HCG22, NEIL1, SLC13A5, STIM1, OXER1, SERGEF, WNK4, RASSF7, MCHR2, SLC7A9, TAS2R4, PPP2R2C, NET1, CEACAM21, PPP1R16B,
UCN3, RAB3D, WDSUB1, GNG3, SH2D3C, OR1F1, POLL, PTPN5, SH2D1A, LOC100505711, ASB13, KCNA3, CIMAP3, PP14571, NKAIN4, CD79B, FLT3, C10orf53, VWA3A
